# dhcr24

Organism: Homo sapiens
Source: Harmonizome dataset GeneRIF Biological Term Annotations
Set type: biological term
Association: gene-biological term associations from literature-supported statements describing functions of genes
Measurement: association by literature curation

24-dehydrocholesterol reductase. This gene encodes a flavin adenine dinucleotide (FAD)-dependent oxidoreductase which catalyzes the reduction of the delta-24 double bond of sterol intermediates during cholesterol biosynthesis. The protein contains a leader sequence that directs it to the endoplasmic reticulum membrane. Missense mutations in this gene have been associated with desmosterolosis. Also, reduced expression of the gene occurs in the temporal cortex of Alzheimer disease patients and overexpression has been observed in adrenal gland cancer cells. [provided by RefSeq, Jul 2008] (NCBI Entrez Gene Database, 1718)

Genes (4):
TP53, MDM2, SP1, DHCR24
